Organism: Homo sapiens
Source: Gene Ontology annotations
Aspect: molecular function
Evidence codes: IDA direct assay

Genes annotated directly (5):
- CYP2W1 (cytochrome P450 family 2 subfamily W member 1): enables, IDA PMID:26936974
- CYP27C1 (cytochrome P450 family 27 subfamily C member 1): enables, IDA PMID:27059013
- OPN3 (opsin 3): enables, IDA PMID:31097585
- ADH4 (alcohol dehydrogenase 4 (class II), pi polypeptide): enables, IDA PMID:15369820
- ABCA4 (ATP binding cassette subfamily A member 4): enables, IDA PMID:20404325; IDA PMID:29847635; IDA PMID:33375396

GO term: all-trans retinal binding
Binding to all-trans retinal, a compound that plays an important role in the visual process in most vertebrates. All-trans retinal (trans r., visual yellow) results from the bleaching of rhodopsin by light, in which the 11-cis form is converted to the all-trans form. Retinal is one of the forms of vitamin A.
Identifier: GO:0005503
Synonyms: all-trans retinaldehyde binding; trans retinal binding; visual yellow binding
Parent terms: is a retinal binding
